# putrescine binding

Organism: Mus musculus
Source: Gene Ontology annotations
Aspect: molecular function
Evidence codes: ISO sequence orthology

Binding to putrescine, 1,4-diaminobutane, the polyamine formed by decarboxylation of ornithine and the metabolic precursor of spermidine and spermine.

Genes annotated directly (2):
- Amd1 (S-adenosylmethionine decarboxylase 1): enables, ISO
- Amd2 (S-adenosylmethionine decarboxylase 2): enables, ISO

Identifier: GO:0019810
Parent terms: is a polyamine binding; is a cation binding
